Organism: Canis lupus familiaris
Source: Gene Ontology annotations
Aspect: biological process
Evidence codes: IBA biological aspect of ancestor; IEA electronic annotation

Genes annotated directly (1):
- DKC1 (dyskerin pseudouridine synthase 1): involved in, IBA; IEA

GO term: box H/ACA sno(s)RNA 3'-end processing
Any process involved in forming the mature 3' end of a box H/ACA RNA molecule.
Identifier: GO:0000495
Synonyms: box H/ACA RNA 3' end processing
Parent terms: is a sno(s)RNA 3'-end processing; is a box H/ACA sno(s)RNA processing
